Set: tet2
Organism: Homo sapiens
Source: Harmonizome dataset GeneRIF Biological Term Annotations
Set type: biological term
Association: gene-biological term associations from literature-supported statements describing functions of genes
Measurement: association by literature curation
tet methylcytosine dioxygenase 2. The protein encoded by this gene is a methylcytosine dioxygenase that catalyzes the conversion of methylcytosine to 5-hydroxymethylcytosine. The encoded protein is involved in myelopoiesis, and defects in this gene have been associated with several myeloproliferative disorders. Two variants encoding different isoforms have been found for this gene. [provided by RefSeq, Mar 2011] (NCBI Entrez Gene Database, 54790)

Genes (23):
ASXL1, CBL, CEBPA, CXXC4, DLK1, DNMT3A, EBF1, EZH2, FLT3, GATA2, IDH1, IDH2, IL1B, JAK2, KIT, NPM1, OGT, RHOA, RUNX1, SRSF2, TET1, TET2, TET3
